Organism: Homo sapiens
Source: Enrichr library PFOCR Pathways 2023
Set type: genes read from a pathway figure of a published paper
Resource: https://pfocr.wikipathways.org/

Genes (43):
- BAX (BCL2 associated X, apoptosis regulator)
- BDNF (brain derived neurotrophic factor)
- CA1 (carbonic anhydrase 1)
- CALM1 (calmodulin 1)
- CAMK2D (calcium/calmodulin dependent protein kinase II delta)
- CD40 (CD40 molecule)
- CDC42 (cell division cycle 42)
- CHUK (component of inhibitor of nuclear factor kappa B kinase complex)
- DUSP1 (dual specificity phosphatase 1)
- EGF (epidermal growth factor)
- EGFR (epidermal growth factor receptor)
- EIF4E (eukaryotic translation initiation factor 4E)
- ENO1 (enolase 1)
- ENO1B
- ERBB2 (erb-b2 receptor tyrosine kinase 2)
- GAB1 (GRB2 associated binding protein 1)
- GAPDH (glyceraldehyde-3-phosphate dehydrogenase)
- GAPDH-PS15
- GRB2 (growth factor receptor bound protein 2)
- HKDC1 (hexokinase domain containing 1)
- IRS1 (insulin receptor substrate 1)
- JUN (Jun proto-oncogene, AP-1 transcription factor subunit)
- JUND (JunD proto-oncogene, AP-1 transcription factor subunit)
- LDHA (lactate dehydrogenase A)
- MAPK1 (mitogen-activated protein kinase 1)
- MAPT (microtubule associated protein tau)
- NR1I3 (nuclear receptor subfamily 1 group I member 3)
- PRKCA (protein kinase C alpha)
- PRKCB (protein kinase C beta)
- PRKCD (protein kinase C delta)
- PTPN7 (protein tyrosine phosphatase non-receptor type 7)
- RAC1 (Rac family small GTPase 1)
- RELA (RELA proto-oncogene, NF-kB subunit)
- SHE (Src homology 2 domain containing E)
- SRF (serum response factor)
- TLR4 (toll like receptor 4)
- TNF (tumor necrosis factor)
- TP53 (tumor protein p53)
- TRADD (TNFRSF1A associated via death domain)
- TRAF2 (TNF receptor associated factor 2)
- TRAF6 (TNF receptor associated factor 6)
- VEGFA (vascular endothelial growth factor A)
- XIAP (X-linked inhibitor of apoptosis)

Gene list: PMC7501700 F6
Study: PMC7501700
